Organism: Rattus norvegicus
Source: Gene Ontology annotations
Aspect: molecular function
Evidence codes: IEA electronic annotation; ISO sequence orthology; ISS sequence or structural similarity

Genes annotated directly (5):
- Hdac8 (histone deacetylase 8): enables, ISS; IEA; ISO
- Hdac1l (histone deacetylase 1-like): enables, IEA
- Hdac3 (histone deacetylase 3): enables, ISS; IEA; ISO
- Hdac1 (histone deacetylase 1): enables, ISS; IEA; ISO
- Hdac2 (histone deacetylase 2): enables, ISO

Further genes annotated to more specific terms (1):
Sirt1

GO term: protein decrotonylase activity
Catalysis of the reaction: H2O + N6-(2E)-butenoyl-L-lysyl-[protein] = (2E)-2-butenoate + L-lysyl-[protein].
Identifier: GO:0160008
Parent terms: is a hydrolase activity, acting on carbon-nitrogen (but not peptide) bonds, in linear amides
Child terms with annotated genes: histone decrotonylase activity (5)
